TBX21 (T-box transcription factor 21)
Homo sapiens, ChEA3 tissue library, lymphatic

Content: genes co-expressed with the factor in samples of this tissue

Co-expressed genes (300):
CST7, DUSP2, RTP5, RUNX3, WNT1, GZMH, SYTL3, FTH1P22, TSC22D3, TTC16, ASTL, TSEN54, S1PR5, FCRL6, GZMM, MRPL10, ZFP36L2, PDZD4, PARP8, RP11-686D22.10, IGLV3-13, CTB-127M13.1, ZDHHC20P1, PATL2, RP11-779O18.2,
TNFAIP3, WNT10B, TRBV10-1, BICD1P1, MATK, GZMK, MYBL1, TRBV7-6, ATG2A, PTGER4, CCL5, IGLV3-12, RP11-475C16.1, ARL4C, ORAI1, TRBV6-8, PIK3R1, RP13-93L13.1, FGFBP2, RNF166, JUND, DIP2A, PIK3IP1, ADGRE5, SLA2,
PRDM1, SH2D2A, ZFYVE28, SLC7A5, ZNF831, HCG4, KLRC4, KRTAP12-3, METRNL, DUSP8, TRAV14DV4, TRAV27, CNOT6L, TRAV3, TRBV6-3, KRT17P8, NRBF2P2, FYN, CALY, RP11-1094M14.8, DTHD1, ANKRD13D, KLRF1, HLA-F, PSTPIP1,
BRD1, TPT1P7, RASA3, TRAV6, ABHD17A, RPS2P24, HCG4P5, TRAV35, TRAV24, TULP2, TRBV7-3, TRAV25, CD7, LIME1, RP11-114H7.1, RP11-335F8.2, PNMA3, BTN3A1, CLDND2, RNF125, VPS37B, KIF21B, C4orf50, PBX4, IFFO2,
GML, RPL31P47, NLRP1, TRBV7-9, SLC34A1, CRTAM, CACNA2D2, HECA, DUSP1, CD8A, DGKQ, CXCR4, TAGAP, OSBPL7, SIGLEC18P, DGKZ, PPP2R2B, SIGIRR, NSMCE3, ITK, SLAMF6, AREG, TRAV1-2, FOXD2, CD69,
HEATR9, MCL1, CDC42SE1, NLRP3, JOSD1, FCHSD1, EDARADD, KAT2B, CORO7, ATP1A3, NTNG2, KIR2DS3, AOAH, ATG4D, PPP1R15B, ZDHHC18, MED15, TNFSF9, PBXIP1, ITPRIPL1, MAGEE1, TAFA1, CBX3P2, SMAD7, CNNM3,
TRERF1, TGFB1, C2CD2L, IL17C, GRM2, AC004985.12, GFI1, TBKBP1, DOK2, PIP4K2A, CRYBG1, CLIP4, SPOCK2, ATG16L1, ZAP70, JMJD7-PLA2G4B, RASAL3, TOB1, PDCD1, PITPNC1, SUN2, EOMES, CROCCP1, TRBV6-4, EMB,
TRAV17, DOC2GP, PHF1, IL10RA, EGR4, CASP8, BTN3A3, AKNA, TMEM71, TATDN2P2, TRAV4, RPL4P1, JAKMIP1, C2CD4D, TRGV10, SOD1P3, TSPYL2, KLF2, DENND1C, GIPR, CACNA1I, LPIN2, C17orf107, PER1, TRAV8-4,
TRAF1, TRBV2, COLGALT2, SRSF7, FAAHP1, SYTL2, HNRNPA3P2, TRIM62, FAM131B, IQGAP2, LAG3, SMIM35, PPP2R2DP1, ARRB2, CD6, PIGA, CD5, KANSL3, AGAP2, AC006449.1, AC006449.2, TRAV12-2, TRBV6-1, TRBV7-8, CCL3L3,
DEDD2, H2BC20P, LTB4R, LTK, IRAK4, CDHR1, UBASH3A, RASGEF1A, TERF2IP, AUTS2, JUN, RPS2P5, PYHIN1, PCNX2, MVB12B, VDAC2P2, GPRIN3, CCDC88C, KB-1572G7.5, TMEM244, SLFN14, XXCOS-LUCA11.5, KLRC3, RP1-34B20.4, RPS15P9,
C11orf21, MTFP1, TRAV20, RGS14, RP11-641C17.2, MTND1P27, CLK1, PRR7, RASA4CP, GALNT12, STX16-NPEPL1, IER2, VAMP2, ZNF628, TC2N, DUSP5, APBA2, PLCH2, ABCD2, CMC1, GPR155, CCNHP1, S1PR4, UBC, AGPAT4,
DEF6, RGCC, RP11-274B21.4, RORA, SLC75A1, CD160, TRAPPC10, CMTM3, YPEL1, LPAR2, PFKFB3, USP20, ACSL6, KRTAP16-1, PTCH1, ZNF276, PPP2R5C, CCL3L1, SAMD3, HCG4P11, CSNK1G2, ABCA2, CCL4L2, SYNGAP1, SFI1
